# ZNF860 (zinc finger protein 860)

Organism: Homo sapiens
Source: ChEA3 tissue library, ovary
Content: genes co-expressed with the factor in samples of this tissue

Co-expressed genes (300):
LRRIQ3, RC3H2, FSCN1P1, SIM1, RP11-16L9.1, MAGI3, FADS6, ZNF567, XXBAC-B562F10.12, DAW1, AC254944.1, RAB25, SLC6A9, RP11-244H3.4, ACYP2, PRMT1P1, PDE2A, RP11-12M9.4, CHCHD2P6, ADAM1B, MDFI, RP11-276H19.4, TMEM185A, RAD51B, JMJD7,
ACER1, SLC60A2, NMNAT3, RP11-465N4.2, MAMSTR, RP11-480G7.2, ECE2, RP11-349N19.2, ZNF777, KCNAB2, CAMLG, MTMR7, ALKBH8, FCHO1, UBE2W, PHAX, OR5J7P, PPFIA3, TRAJ58, LTBP1, BYSL, DISP3, ZNF211, ZNF620, ANKS1B,
RP11-313I2.6, WDR59, ZNF672, KRTAP20-1, NLRP11, SYT8, RP11-212D3.2, GNPTAB, NF1P3, MYCN, ID2, TRAJ61, GPM6BP3, RAB26, IGHD2-15, IGLJ5, RP11-143N13.4, SERF1AP1, AE000660.21, IL11RA, RP11-417P24.1, TUBBP11, UBE2Q2P8, MYH7B, TRAJ41,
STARD13, RP5-1125M8.3, PAX3, OR8I4P, TRIM60, RP11-536P16.4, KRTAP22-1, RP11-467N20.6, CTD-2206N4.1, WI2-2373I1.1, FRG2GP, DEFB133, IGLJ6, RP11-536C10.2, IGHD3-9, RP11-485B17.5, RP11-627K11.5, RP11-386D6.3, RP11-299H22.4, IGHD2-8, CTD-2132H18.3, OR4A9P, CYCSP22, RP11-480G7.3, BPY2,
BPY2B, BPY2C, RP11-12P19.2, RP11-356M17.1, ARL6, RP11-536P16.8, RP11-229C3.4, FXYD6P3, RP11-472F19.1, RP11-197P3.1, RP11-56O18.1, CH17-223I5.10, KCNH4, MYBPC3, RP1-81D8.6, IGLJ4, PRR20FP, RP11-467N20.11, RP11-285A15.1, RP6-14C6.3, ABHD17AP1, ANKMY2, TMEM218, H2ACP1, TRAJ54,
OR8J3, SLIRP-OT1, TRIM32, RP11-286H14.1, CABLES1, RPL34P3, RP1-253B10.2, AC009784.4, RP11-626K17.2, RP11-600G3.1, ATG9B, RP4-657M3.2, RP11-436P7.2, RP11-380I20.2, IGKV2-36, MEF2AP1, RP5-866L20.2, TRAJ57, ERICH3, WI2-2221J1.1, KRTAP9-11P, CST9LP1, UBE2V1P10, USP19, TRAJ53,
ZNF256, CHEK2P4, TRAJ52, RP11-474O21.2, RP11-424E7.5, KRTAP19-6, RP11-683L23.6, GLRXP1, RP11-292K15.1, FAM27D1, KRTAP12-3, CTD-2206N4.5, RAC1P8, IGHD2-2, RPL36P1, RP11-529J17.5, RP11-139F9.1, RP11-56L13.6, RP11-726G23.11, RP11-102D18.1, KRTAP17-1, RP11-793L10.1, RP11-384D10.1, COG8, RP11-281H11.2,
MTND3P24, RP11-932O9.3, RP11-510N19.2, UBE2Q2P4Y, UBE2Q2P5Y, TRIAP1P1, GLUD1P5, OFD1P15Y, RP11-148O7.2, RP11-79C6.1, RP11-502F1.2, RP11-80F22.16, KRTAP19-9P, RP11-960H2.1, TRAJ60, KRTAP19-2, RP11-2P2.1, RP13-34L8.7, AC132479.4, RPL30P1, DEFB113, KRTAP9-7, IGHV3-50, RP11-552J9.13, PRAMEF29P,
TRAJ48, RP11-415H23.4, RP11-453D21.1, OR8I1P, RP4-562D20.2, RP11-536C10.15, OR4A10P, RPS29P13, RP5-1193P9.2, IGHD3-10, AC114755.2, RP11-19P22.6, KRTAP3-4P, RP11-817O13.1, RP11-31A23.1, AKIRIN2P1, IGHV8-51-1, SNRPGP6, RP11-651H2.1, EIF4EBP2P1, RP3-357I16.1, MTHFD2P2, RP11-745K9.2, PRELID3BP2, AC004006.2,
IGHD3-3, RP1-20I3.3, AC008746.9, OR4R1P, IGHD3-16, LA16C-60G3.5, RNF138P2, TRAJ8, RP11-235G24.2, POLR3KP1, RP11-175M2.1, RP11-174C7.1, IGHJ1P, RP11-726G23.6, BTG3P1, AP000457.2, RP4-668E10.3, LL22NC03-84E4.13, OR4A44P, RP11-350G8.4, RP11-23B5.2, RP11-453N3.7, CTD-2151L9.2, CTD-2194M22.1, RP11-669M2.2,
RPL31P53, RP11-557B9.1, RP11-822P1.1, RP11-797H7.6, AC096649.1, GOLGA6L16P, ADH5, IGHD3OR15-3A, IGHD3OR15-3B, RP11-812E19.13, SOCS5P1, RP11-488I4.2, DEFB112, RPL7AP13, RPS28P1, HSP90AB4P, CTD-3051L14.14, GYPA, RP11-368E13.1, IGLVIV-65, PYY3, RP11-89M20.1, RP11-289I10.3, RP11-790I12.4, RP11-421B23.2,
GU182357.5, RPL12P50, OR4A2P, RP11-700E23.3, RP11-463M14.1, NDUFS5P4, RP11-221H10.1, RP11-529A4.5, FZD7, OR10AK1P, KRTAP8-2P, MTND4LP26, WARS2P1, AP1B1P2, RP11-90P16.2, RP11-790I12.3, KRT19P6, IGKV3OR2-5, RP5-1014O16.1, CYP2C61P, RP11-275N1.3, RP11-244C20.2, TRAJ44, AC011431.1, RP11-279O22.1
